Organism: Homo sapiens
Source: HGNC gene groups

Members (12):
SRSF1, SRSF10, SRSF11, SRSF12, SRSF2, SRSF3, SRSF4, SRSF5, SRSF6, SRSF7, SRSF8, SRSF9

Gene group: Serine and arginine rich splicing factors (SRSF)
References: PMID:20516191.
Identifier: HGNC group 737
